# CD4-positive, CD25-positive, alpha-beta regulatory T cell lineage commitment

Organism: Mus musculus
Source: Gene Ontology annotations
Aspect: biological process
Evidence codes: IMP mutant phenotype; TAS traceable author statement

The process in which a CD4-positive, alpha-beta T cell becomes committed to becoming a CD4-positive, CD25-positive, alpha-beta regulatory T cell.

Genes annotated directly (3):
- Tgfb1 (transforming growth factor, beta 1): involved in, TAS PMID:18368049
- Tox (thymocyte selection-associated high mobility group box): involved in, IMP PMID:18195075
- Foxp3 (forkhead box P3): involved in, TAS PMID:18368049

Identifier: GO:0002362
Synonyms: CD4-positive, CD25-positive, alpha-beta regulatory T lymphocyte lineage commitment; CD4-positive, CD25-positive, alpha-beta regulatory T-cell lineage commitment; CD4-positive, CD25-positive, alpha-beta regulatory T-lymphocyte lineage commitment
Parent terms: is a CD4-positive, alpha-beta T cell lineage commitment; part of CD4-positive, CD25-positive, alpha-beta regulatory T cell differentiation
